Organism: Homo sapiens
Source: ChEA3 tissue library, fibroblast
Content: genes co-expressed with the factor in samples of this tissue

Co-expressed genes (300):
HELQ, PTPN7, CIROZ, FAM204BP, PGGT1B, CEACAM22P, RP11-252I14.2, PCDHGA8, TASL, ZNF322P1, RP13-580B18.1, SLC30A2, CNNM1, CR1, ABC8-43014700C16.1, RP1-196A12.1, PDS5B, SPATA1, RPL34P18, NDUFB4P8, IYD, IL17C, ARHGDIG, SLC36A2, NIFKP9,
TRA2A, AC074338.4, TBC1D24, CD300LD, HMGB1P24, RP11-616K22.1, MYOM3, BRDT, LYL1, DGKB, BRI3BPP1, MDS2, APOC1P1, AGAP4, ZNF407, SP140L, AGXT, RAP2B, TNFSF14, DEMA1, TYW5, AC006386.1, AC012005.1, ACER1, CAPZA1,
NDUFV2P1, TRIM5, ANKRD45, RPL36AP15, NOL8, HMGB1P21, LILRB5, TRPV3, RP11-525G12.1, TCF23, NLRP12, PLA2G4E, TMEM105, PGAM1P7, CTC-412M14.5, CDK7P1, IARS2P1, RP11-177B4.1, TFF2, FFAR4, HSCB, RP11-307A17.2, RP11-420K14.6, CLEC4C, RP1L1,
MAGEB10, MKRN9P, RPL5P4, MZB1, SMIM26, EIF2S3, RSPH10B2, KCNC2, FABP2, SPATA6L, ERGIC2, ARL11, IL23R, TTC16, CCDC88B, RSPH10B, PCDHA10, CFAP107, CYP4F62P, RP3-449O17.1, C1orf56, SIDT1, LSM12, FMO9P, CFAP221,
CLEC4M, LDHBP2, C6orf62, PRSS40A, TAF1A, RP11-74M13.4, PPP1CB, RO60, TOB1, AEBP2, MYCBPAP, RP11-369K16.1, NR1I3, GAPDHP65, VPS26AP1, FGD5P1, EEF1A1P36, SFTPB, MTND2P26, FAM153B, MED13P1, RASSF6, RAB33B, RAET1K, OPN1SW,
TRAPPC3L, CYP46A1, PRR23C, C2orf81, CYP2B7P, TMEM239, TBL1XR1, GP2, MT1DP, RP11-85G20.2, TMEM150B, GRM7, PDE6A, IKZF3, PAK1IP1, HYAL4, CLLU1, SLC30A7, TRBJ2-2, RTBDN, ZNF662, RP11-629O1.4, FRMPD3, PMS2P4, TNFRSF9,
PBOV1, ZNF814, FAM9B, SLC13A5, RP11-484L7.2, LILRA6, SLFN12L, TMEM208, NOS2P3, EYA3, MCOLN3, EMC4, EIF3EP2, BTF3P6, Z97634.3, CIMIP5, TRBJ2-1, TMSB10P1, LINC03042, RP11-536C10.3, CD163, SDHD, CARD14, CD300LG, SLC24A2,
TMEM169, CRB3, SRSF6, ST18, C8orf44, RPL21P134, ESRRB, EEF1A1P25, OTUD6A, GFM1, MAST1, SLC39A10, ANKLE1, ITGA2B, METTL21EP, AP002962.1, WBP2NL, MARK3P3, FABP5P12, SH2D6, INSL6, NUDT19, SAR1B, ELMO1, RP11-756A22.7,
XKR5, COL28A1, SLC15A2, SLIRP-OT1, KLK10, DMC1, ANKRD10, FAM106A, CTD-3006G17.2, SEC11C, TTC21A, FOXI3, CLEC3A, MTCO1P25, ADH4, LRMDA, CCL22, RP11-353H3.1, TOR1AIP2, EIF4E, RGPD5, DIRAS2, FFAR1, IAH1, LILRB1,
YWHAQP5, TRPV1, SHOC1, SACK1F, BICDL1, CCDC82, CHP2, POTEH, ANXA2P1, ACSM2A, PAN3, KLRG1, PIP4K2A, AC129778.2, GGT6, MYO15A, CHST6, ARHGAP15, CHRM5, OCLN, SLC14A2, ESR2, TLL2, SLC22A25, KLC3,
NYAP2, TUBGCP4, MKRN3, ZDHHC8BP, C6orf163, PRR19, AK9, SLC47A2, RWDD2B, ARHGAP8, DUOX1, HMGN2P17, CHP1, MRPL27, CAGE1, TFR2, SLC51A, SENP7, EXOC3L2, STRN3, RP11-362F19.2, CDK15, PDE3B, RP11-583F2.1, RP3-499B10.3,
DGUOK, ATP6V0D2, CFAP97D1, POTEC, ANXA13, LIN7C, RPL21P135, RPL36AP13, RP5-1000K24.2, ZNF345, SOX7, GPR26, MCOLN2, DPYSL2, EEF1A1P26, ACTR3B, FBXW10, RP11-382D8.5, SLIT1, FAM216A, RP11-231P20.2, LINC02898, MEFV, IQCB2P, CDC26

Transcription factor: ZNF786 (zinc finger protein 786)
